Organism: Homo sapiens
Source: Enrichr library HumanCyc 2016
Set type: genes taking part in a curated pathway
Resource: http://humancyc.org/

Genes (25):
- AK5 (adenylate kinase 5)
- ATP5F1D (ATP synthase F1 subunit delta)
- ATP5PB (ATP synthase peripheral stalk-membrane subunit b)
- AK3 (adenylate kinase 3)
- ATP5F1E (ATP synthase F1 subunit epsilon)
- DMAC2L (distal membrane arm assembly component 2 like)
- ATP5PD (ATP synthase peripheral stalk subunit d)
- AK2 (adenylate kinase 2)
- MT-ATP8 (mitochondrially encoded ATP synthase 8)
- ATP5F1A (ATP synthase F1 subunit alpha)
- ATP5MF (ATP synthase membrane subunit f)
- ATP5ME (ATP synthase membrane subunit e)
- AK4 (adenylate kinase 4)
- ATP5F1C (ATP synthase F1 subunit gamma)
- ATP5F1B (ATP synthase F1 subunit beta)
- ADSS2 (adenylosuccinate synthase 2)
- AK1 (adenylate kinase 1)
- ATP5F1EP2 (ATP synthase F1 subunit epsilon pseudogene 2)
- AK7 (adenylate kinase 7)
- ATP5MGL (ATP synthase membrane subunit g like)
- ADSS1 (adenylosuccinate synthase 1)
- ADSL (adenylosuccinate lyase)
- MT-ATP6 (mitochondrially encoded ATP synthase 6)
- ATP5MG (ATP synthase membrane subunit g)
- AK8 (adenylate kinase 8)

Gene list: adenosine ribonucleotides de novo biosynthesis Homo sapiens PWY-7219
